Organism: Homo sapiens
Source: ChEA3 tissue library, ovary
Content: genes co-expressed with the factor in samples of this tissue

Co-expressed genes (300):
GJD4 LILRB5 NOC2LP2 CNOT7P2 RAC1P6 RPL23AP93 OR10AB1P CTD-2057J6.2 RP11-96L14.7 AC112198.1 NAT8B IGBP1P3 RP11-206P5.1 DSTNP4 RP11-635O16.1 ALOX12P1 RP11-261C10.8 RP5-828K20.1 AC009274.6 UTY TNPO1P3 ACE3P KRT18P57 ENO1P3 SLC6A3
RHOT1P1 AC005255.6 RP11-277I20.3 IGBP1P5 RBM22P1 DEFA10P FOXR2 SUGT1P2 RP11-357K9.2 EIF4A1P8 MRPL48P1 ENO1P2 GAPDHP75 DUX4L51 OR7E101P CCDC116 RFT1 COL6A4P2 CFL1P2 PKMP2 NPAP1P2 NYX RP11-497H16.5 SERF1A HNRNPA1P68
VN1R1 OR51G2 MSNP1 FSAF1 ZNF835 RP11-611L7.2 RPL23AP32 KIF4B CTB-167G5.6 RPL23AP34 RP11-700P18.1 FSCB HMGB1P27 TTC23 NCR3 RCC2P7 TBX6 TMEM253 CUZD1 PRAMEF2 RNF39 CT45A11P TERB1 RP11-227D13.2 GJD2
KRT8P12 CWH43 AC074141.1 FDPSP8 MRLN RP11-578O24.2 RPS2P52 SPATA3 SNRPD1 FRMPD1 NODAL BCO2 HMGB3P8 FAM90A27P ZNF544 PSAPL1 EIF4A1P9 ZNF174 MTCO1P25 LILRA2 PGBD3 CENPIP1 PALM2AKAP2 VMAC KRT8P1
FOXD2 DUSP28 OSTCP1 TUBB8P7 ZNF676 MFAP1 POFUT3 GHDC TRIM7 FFAR2 ABCB10P1 RPS20P33 HSH2D FBXW12 NDUFA5P11 RP11-20L24.1 SPATA7 KDSR AC111200.2 ITK ZP4 NIM1K SAYSD1 QRSL1P3 CCDC170
BPIFA3 RP11-234A1.1 AC011242.5 RP1-140J1.4 TSPO2 AC013410.1 MAPK8 RP11-175P13.3 PLEKHD1 TMEM78 TNPO1P2 SYN3 HCG27 RP4-775C13.1 DGAT2 OR2AT4 FDPSP5 TRIM5 LGI4 LTB4R FDPSP1 RP11-169L17.3 CLEC7A POMZP3 CD300LF
KYAT3 AGBL2 LETM2 LOXL3 APOBEC3D ZNF711 RP11-214J9.1 CLIC4P1 CTD-2262B20.1 KLHL2 SOCS7 MYOCD MTCO1P55 MAN1C1 LLNLF-173C4.1 ZNF385C MSANTD2 ARHGAP6 PRR23C CTSW ACSBG1 AC024560.3 RP1-232L22__B.1 SLC47A2 DHRS1
LL0XNC01-116E7.1 AC009060.2 TMPRSS11BNL CICP27 LINC03042 KIR2DL1 FAR2P2 MTND5P11 VPS33A FAM216A IL17RD CA14 RP11-793H13.10 RP11-333E13.4 GGCX TAS2R3 CT45A2 KLF8 RALGPS1 UBXN1 RASGEF1B PLA2G6 PEX5L GRAMD4P7 CCT6A3P
FBXL22 PCBD2 LYPD5 RP1-164F3.8 IFNG CIMAP1D RNF138P1 CEP57L1 RP11-757F18.3 CLK3 NUP35 ZCCHC18 PPP1R14BP2 CATIP GABRA2 SLC25A45 RP11-844P9.2 TH ZNF385D SPDYE6 CNTNAP3P1 TRPC2 PTPN6 ZNF683 DYNC2LI1
RP11-458D21.5 IDO2 CCDC74BP1 ZNF669 CD3D SCN2B TAS2R43 RP11-530N7.2 REPS2 MSS51 RP11-492I2.1 PPM1M EGFLAM ZSCAN12 PHKB AC069063.2 ACKR1 CTD-3148I10.9 FBXW10 PRPF39 TRIM6 RP11-667M19.9 RP11-454F8.2 RPL17P50 DYNAP
CALHM5 PPP2R3B SLC25A5P3 SLC4A1 LMX1A TARS3 COLQ MNS1 HEMK1 CELF5 AF111168.1 TRGC2 PCDHB1 KCNG4 CCDC152 EEF1A1P14 HVCN1 SPARCL1 CYP27B1 DNAJC5B GU182352.1 FHIT NSMCE1 RP11-562A8.1 H3P16
CACNG8 ZNF438 ZNF773 KRT18P37 L3MBTL4 JMJD7-PLA2G4B SEC14L1P1 GTPBP1 ZYG11A AP1S3 KBTBD4 AL365202.1 ANKDD1A DAQB-331I12.15 RPL9P3 PRKCE DLL4 SEC14L6 MMP25 ALG9 GFOD2 FPGT-TNNI3K ABR CD177P1 SOWAHD

Transcription factor: NFE2 (nuclear factor, erythroid 2)
